Gene list: medullomyoblastoma
Species: Homo sapiens
Database: Harmonizome dataset DISEASES Text-mining Gene-Disease Association Evidence Scores
Set type: disease
Association: gene-disease associations from automated text-mining of biomedical literature
Measurement: association by text-mining

Genes (12):
MB, SYP, MYOG, OTX2, GFAP, INA, TP63, DES, PPP1R12A, SAG, MYOD1, ENO2
